# LGALS3

Organism: Homo sapiens
Source: Harmonizome dataset Pathway Commons Protein-Protein Interactions
Set type: interacting protein
Association: protein-protein associations from low-throughput or high-throughput protein-protein interaction data
Measurement: association by data aggregation

lectin, galactoside-binding, soluble, 3. This gene encodes a member of the galectin family of carbohydrate binding proteins. Members of this protein family have an affinity for beta-galactosides. The encoded protein is characterized by an N-terminal proline-rich tandem repeat domain and a single C-terminal carbohydrate recognition domain. This protein can self-associate through the N-terminal domain allowing it to bind to multivalent saccharide ligands. This protein localizes to the extracellular matrix, the cytoplasm and the nucleus. This protein plays a role in numerous cellular functions including apoptosis, innate immunity, cell adhesion and T-cell regulation. The protein exhibits antimicrobial activity against bacteria and fungi. Alternate splicing results in multiple transcript variants.[provided by RefSeq, Oct 2014] (NCBI Entrez Gene Database, 3958)

Genes (279):
ARCN1, ELN, NTPCR, HRAS, RYR2, PLXNB2, HSPD1, PGAM1, THEM6, SRP9, ARF6, LAMP1, SNX5, PTGES2, LGALS4, HSD17B4, CNN2, ALCAM, HSPA7, EHD4, CUL3, GTF2I, BCR, SQSTM1, CYTH1,
LBR, UCK2, ADAP1, CYFIP1, PPP1CA, CLTC, ETHE1, FDFT1, KRAS, GEMIN4, EHD1, PDS5A, EPB41L2, MX1, BZW1, LGALS3BP, TTC39B, CYTH2, PHGDH, MYH14, SRPK1, ARHGAP8, CTNND1, EPCAM, LRRC59,
MARCKSL1, AP1B1, HSP90AB1, AIFM1, EGFR, G3BP1, SRP54, SRP72, SPTAN1, HSDL2, RALB, ITGB1, SFXN1, AKT1, CSNK2A1, CLIC1, CUBN, SLC25A1, VSNL1, NSF, FAR2, SEC22B, ACTB, PPFIA3, MAPK1,
KPNB1, CHMP2A, RACK1, SEPTIN9, SLC25A5, SGPL1, TMOD3, SEPTIN11, TSPAN8, PLLP, ACP1, CFTR, RABL6, TMOD2, HSPA2, PDCD6IP, MMP2, ARF5, TMEM33, ESYT1, SAR1A, ALDH1B1, CNOT9, BARD1, PROCR,
VTA1, ACTA1, MPZL1, LIM2, AIP, UBB, FANCI, AHSA1, SPTBN1, TFG, SNRPD1, TBC1D4, ELOB, CHMP4B, HADHB, GNAI2, DYNC1LI2, PTPN9, ERAP1, DSG2, CSNK1A1, NSDHL, DIAPH1, SCCPDH, CSNK2A2,
COPB2, DUSP23, VPS51, POTEE, ARF4, TPD52L2, CDH1, CFL1, LGALS1, ADD1, GCN1, PSME2, SLC25A24, PKN2, DYNC1I2, ITGB4, FASN, REPS1, NRAS, RHEB, MICA, MYO1E, SLC25A3, ITGA6, NIPSNAP1,
SCP2, IQGAP1, CD9, RAB11A, CD109, HADHA, CD6, ACSL3, LLGL2, SEPTIN2, SEPTIN7, CTNNB1, BZW2, ZFTRAF1, ZC3H15, PITPNB, ARHGAP1, G6PD, GNPAT, RRAS, NUDT4, HSPA1L, PHB1, ARF3, NAA15,
XPO1, CLNS1A, C1GALT1C1, KIF5B, TMEM109, LRPPRC, ACBD5, PFKP, RAB6A, SUFU, DSTN, FCGR2A, PAXIP1, MAP1LC3A, B3GAT3, RALA, SARNP, PLEK2, AGPS, CSPG4, LDHA, HLA-H, SNHG32, TAGLN2, MYOC,
ATP1A1, APP, AP3S1, VTN, SNAPIN, SQOR, B3GNT9, COPB1, L1CAM, ABL2, CPT1A, PDZD8, AHNAK, DTYMK, RPN1, CAPZA1, RAN, ADD3, RAB10, MYO18A, TRIM28, SSRP1, XPO7, ABL1, CDK1,
CSE1L, RANBP1, ARL1, SLC1A5, S100A7, CD55, NIPSNAP2, CAPZB, IGBP1, RPN2, ECPAS, GAPDH, CPM, STARD10, ACSL5, DRG1, PIGS, PHLDB1, PPP2R1A, RAC2, STXBP5, DNM2, CYTH3, PDIA6, TPM3,
JCHAIN, PFKL, AP2B1, TFRC, FNTA, CD276, UBE2N, MYH9, DYNC1H1, PLS1, CD59, TLN1, DAG1, CD44, HLA-B, ACADVL, HLA-A, SMN2, ENG, FOLR1, PKM, GEMIN2, NACA, ITGA5, TPD52,
P4HB, RAB7A, SNX4, COPA

Link: http://www.ncbi.nlm.nih.gov/gene/3958
